Organism: Drosophila melanogaster
Source: Alliance of Genome Resources disease annotations
Evidence codes: IEA electronic annotation

Associated genes (36):
- arr (arrow): marker via orthology, IEA based on Lrp5 (Rno)
- Cat (Catalase): implicated via orthology, IEA based on CAT (Hsa)
- CatB (Catalase B): implicated via orthology, IEA based on CAT (Hsa)
- CG10226 (uncharacterized protein): implicated via orthology, IEA based on ABCB1 (Hsa)
- CG13744 (uncharacterized protein): marker via orthology, IEA based on PLG (Hsa)
- CG13748 (uncharacterized protein): marker via orthology, IEA based on Tfpi (Rno)
- CG7560 (uncharacterized protein): implicated via orthology, IEA based on MTHFR (Hsa)
- GstT1 (Glutathione S transferase T1): implicated via orthology, IEA based on GSTT1 (Hsa)
- GstT2 (Glutathione S transferase T2): implicated via orthology, IEA based on GSTT1 (Hsa)
- GstT3 (Glutathione S transferase T3): implicated via orthology, IEA based on GSTT1 (Hsa)
- GstT4 (Glutathione S transferase T4): implicated via orthology, IEA based on GSTT1 (Hsa)
- iav (inactive): implicated via orthology, IEA based on TRPV4 (Hsa)
- Mcr (Macroglobulin complement-related): marker via orthology, IEA based on A2m (Rno)
- Mdr49 (Multi drug resistance 49): implicated via orthology, IEA based on ABCB1 (Hsa)
- Mdr50 (Multi drug resistance 50): implicated via orthology, IEA based on ABCB1 (Hsa)
- Mdr65 (Multi drug resistance 65): implicated via orthology, IEA based on ABCB1 (Hsa)
- nan (nanchung): implicated via orthology, IEA based on TRPV4 (Hsa)
- nec (necrotic): marker via orthology, IEA based on SERPINC1 (Hsa)
- Nos (Nitric oxide synthase): implicated via orthology, IEA based on NOS3 (Hsa)
- run (runt): implicated via orthology, IEA based on RUNX2 (Hsa)
- RunxA (Runt related A): implicated via orthology, IEA based on RUNX2 (Hsa)
- RunxB (Runt related B): implicated via orthology, IEA based on RUNX2 (Hsa)
- sima (similar): marker via orthology, IEA based on Hif1a (Rno)
- Spn27A (Serpin 27A): marker via orthology, IEA based on SERPINC1 (Hsa)
- Spn28B (Serpin 28B): marker via orthology, IEA based on SERPINC1 (Hsa)
- Spn28Da (Serpin 28Da): marker via orthology, IEA based on SERPINC1 (Hsa)
- Spn28Db (Serpin 28Db): marker via orthology, IEA based on SERPINC1 (Hsa)
- Spn28F (Serpin 28F): marker via orthology, IEA based on SERPINC1 (Hsa)
- Spn31A (Serpin 31A): marker via orthology, IEA based on SERPINC1 (Hsa)
- Spn38F (Serpin 38F): marker via orthology, IEA based on SERPINC1 (Hsa)
- Spn42Dd (Serpin 42Dd): marker via orthology, IEA based on SERPINC1 (Hsa)
- Spn43Aa (Serpin 43Aa): marker via orthology, IEA based on SERPINC1 (Hsa)
- Spn47C (Serpin 47C): marker via orthology, IEA based on SERPINC1 (Hsa)
- Spn53F (Serpin 53F): marker via orthology, IEA based on SERPINC1 (Hsa)
- Spn88Ea (Serpin 88Ea): marker via orthology, IEA based on SERPINC1 (Hsa)
- Spn88Eb (Serpin 88Eb): marker via orthology, IEA based on SERPINC1 (Hsa)

Disease: osteonecrosis
An ischemic bone disease that results in necrosis located in bone.
Identifier: DOID:10159
Synonyms: aseptic necrosis; aseptic necrosis of bone; avascular necrosis of bone; bone aseptic necrosis; bone avascular necrosis; bone necroses
Parent terms: is a ischemic bone disease; is a Necrosis
